# inositol-1,3,4,5-tetrakisphosphate 3-phosphatase activity (GO:0051717)

Organism: Homo sapiens
Source: miEAA, GO Annotations indirect mature

microRNAs (128):
hsa-miR-1-3p, hsa-miR-103a-3p, hsa-miR-105-5p, hsa-miR-106a-3p, hsa-miR-106a-5p, hsa-miR-106b-3p, hsa-miR-106b-5p, hsa-miR-107, hsa-miR-10a-5p, hsa-miR-10b-5p, hsa-miR-1250-3p, hsa-miR-128-3p, hsa-miR-1287-5p, hsa-miR-130a-3p, hsa-miR-130a-5p, hsa-miR-130b-3p, hsa-miR-141-3p, hsa-miR-142-5p, hsa-miR-144-3p, hsa-miR-152-3p, hsa-miR-153-3p, hsa-miR-155-3p, hsa-miR-155-5p, hsa-miR-17-3p, hsa-miR-17-5p,
hsa-miR-181a-5p, hsa-miR-181b-5p, hsa-miR-181c-5p, hsa-miR-182-5p, hsa-miR-18a-5p, hsa-miR-190b-5p, hsa-miR-193a-3p, hsa-miR-193b-3p, hsa-miR-19a-3p, hsa-miR-19b-3p, hsa-miR-200a-3p, hsa-miR-200a-5p, hsa-miR-200c-3p, hsa-miR-200c-5p, hsa-miR-205-5p, hsa-miR-20a-3p, hsa-miR-20a-5p, hsa-miR-20b-5p, hsa-miR-21-3p, hsa-miR-21-5p, hsa-miR-214-3p, hsa-miR-216a-5p, hsa-miR-216b-3p, hsa-miR-217-5p, hsa-miR-22-3p,
hsa-miR-221-3p, hsa-miR-222-3p, hsa-miR-23a-3p, hsa-miR-23b-3p, hsa-miR-25-3p, hsa-miR-26a-1-3p, hsa-miR-26a-2-3p, hsa-miR-26a-5p, hsa-miR-26b-5p, hsa-miR-29a-3p, hsa-miR-29a-5p, hsa-miR-29b-3p, hsa-miR-29c-3p, hsa-miR-301a-3p, hsa-miR-301a-5p, hsa-miR-301b-3p, hsa-miR-302a-3p, hsa-miR-3144-3p, hsa-miR-32-5p, hsa-miR-3201, hsa-miR-320a-3p, hsa-miR-340-5p, hsa-miR-34a-3p, hsa-miR-3652, hsa-miR-3658,
hsa-miR-3671, hsa-miR-370-5p, hsa-miR-374b-5p, hsa-miR-376a-5p, hsa-miR-377-3p, hsa-miR-382-5p, hsa-miR-425-5p, hsa-miR-4272, hsa-miR-429, hsa-miR-4328, hsa-miR-4430, hsa-miR-4505, hsa-miR-454-5p, hsa-miR-4653-3p, hsa-miR-4670-3p, hsa-miR-4791, hsa-miR-486-5p, hsa-miR-492, hsa-miR-494-3p, hsa-miR-494-5p, hsa-miR-518c-3p, hsa-miR-519a-3p, hsa-miR-519c-3p, hsa-miR-519d-3p, hsa-miR-520d-5p,
hsa-miR-524-5p, hsa-miR-543, hsa-miR-548ac, hsa-miR-548as-3p, hsa-miR-548av-3p, hsa-miR-548bb-3p, hsa-miR-548d-3p, hsa-miR-548h-3p, hsa-miR-548z, hsa-miR-5787, hsa-miR-603, hsa-miR-607, hsa-miR-6074, hsa-miR-638, hsa-miR-6512-5p, hsa-miR-652-5p, hsa-miR-6826-5p, hsa-miR-6842-3p, hsa-miR-718, hsa-miR-744-3p, hsa-miR-7853-5p, hsa-miR-7856-5p, hsa-miR-8485, hsa-miR-889-5p, hsa-miR-92a-1-5p,
hsa-miR-92a-3p, hsa-miR-92b-3p, hsa-miR-93-5p
